Percopsis transmontana: curated Gene Ontology annotations
Source: UniProt-GOA
Evidence codes: ISS sequence or structural similarity

mitochondrial inner membrane (cellular component, GO:0005743)
- mt-cyb (Cytochrome b): located in, ISS
